Disease: Donohue syndrome
Species: Rattus norvegicus
Database: Rat Genome Database disease ontology annotations
Description: A syndrome that is characterized by protuberant and low-set ears, flaring nostrils, thick lips, enlarged secondary sex organs and overwhelming insulin resistance and has material basis in mutation within the INSR gene causing abnormalities in the insulin receptor.
Identifier: DOID:0050470
Synonyms: leprechaunism; leprechaunism syndrome
Parent terms: is a autosomal recessive disease; is a syndrome; is a Multiple Abnormalities; is a Craniofacial Abnormalities; is a diabetes mellitus
Evidence codes: ISO sequence orthology

Genes annotated directly (1):
- Insr (insulin receptor): ISO from OMIM; ISO from ClinVar PMID:10933564; ISO from CTD PMID:18411068
